# type 1 diabetes mellitus 22

Organism: Homo sapiens
Source: Rat Genome Database disease ontology annotations
Evidence codes: EXP inferred from experiment; IAGP association of genotype and phenotype

A type 1 diabetes mellitus that has material basis in mutation of the CCR5 gene on chromosome 3p21.31.

Genes annotated directly (1):
- CCR5 (C-C motif chemokine receptor 5): EXP from CTD | susceptibility, IAGP from OMIM

Identifier: DOID:0110759
Synonyms: IDDM22; insulin-dependent diabetes mellitus 22; T1D22
Parent terms: is a type 1 diabetes mellitus
